# Hspb7

Organism: Mus musculus
Source: miEAA, miRTarBase mature

microRNAs (7):
mmu-miR-1930-5p, mmu-miR-3113-5p, mmu-miR-466d-5p, mmu-miR-466i-5p, mmu-miR-466k, mmu-miR-466l-5p, mmu-miR-532-3p
